juvenile absence epilepsy
Homo sapiens, Harmonizome dataset DISEASES Text-mining Gene-Disease Association Evidence Scores

An adolescence-adult electroclinical syndrome statring between the age of ten to 17 years characterized by the occurrence of typical absence seizures. (Human Disease Ontology, DOID_0060172)

Set type: disease
Association: gene-disease associations from automated text-mining of biomedical literature
Measurement: association by text-mining

Genes (20):
EFHC1, CLCN2, CACNA1H, CACNG3, GABRA1, GRIK1, GABRG2, GABRB3, GRIK2, CHRNB3, GABRA5, KCNK9, CACNA1G, ALDH5A1, CACNA1A, INHA, SCN3A, SCN8A, CHRNA4, POMC
